L-aspartate transmembrane transporter activity
Homo sapiens, Harmonizome dataset GO Molecular Function Annotations 2025

Catalysis of the transfer of L-aspartate from one side of a membrane to the other. L-aspartate is the anion derived from aspartic acid. (Gene Ontology, GO_0015183)

Link: http://amigo.geneontology.org/amigo/term/GO:0015183
Set type: molecular function
Association: gene-molecular function associations from curated gene annotations
Measurement: association by literature curation

Genes (9):
SLC1A1, SLC1A4, SLC1A5, SLC1A6, SLC25A12, SLC25A13, SLC25A18, SLC25A22, UCP2
